# C-rich single-stranded DNA binding (GO:1990829)

Organism: Rattus norvegicus
Source: miEAA, GO Annotations indirect mature

microRNAs (1):
- rno-miR-450a-5p
